Structure: left lung
Species: Mus musculus
Database: Alliance of Genome Resources curated wild-type expression
Identifier: EMAPA:17653
Parent terms: part of lung
Child terms with annotated genes: left lung mesenchyme (46); left lung epithelium (51); left lung lobar bronchus (14); left lung vascular element (5); left lung bronchiole (3); left lung alveolar system (3)
Aspect: anatomical structure

Genes expressed here (279):
- Hmga1: (TS23, RNA in situ) PMID:21267068
- Ager: (TS23, RNA in situ) PMID:21267068
- Bmi1: (TS23, RNA in situ) PMID:21267068
- Cdc42ep4 (CDC42 effector protein 4): (TS23, RNA in situ) PMID:21267068
- Reep6 (receptor accessory protein 6): (TS23, RNA in situ) PMID:21267068
- Psrc1: (TS23, RNA in situ) PMID:21267068
- Unc5c: (TS23, RNA in situ) PMID:21267068
- Bri3bp: (TS23, RNA in situ) PMID:21267068
- Rnf138: (TS23, RNA in situ) PMID:21267068
- Gata6: (TS23, RNA in situ) PMID:21267068
- Tpd52: (TS23, RNA in situ) PMID:21267068
- Slc10a3: (TS23, RNA in situ) PMID:21267068
- Ccl7: (TS23, RNA in situ) PMID:21267068
- St8sia4: (TS23, RNA in situ) PMID:21267068
- Ncapg: (TS23, RNA in situ) PMID:21267068
- Sucla2: (TS23, RNA in situ) PMID:21267068
- Dusp5: (TS23, RNA in situ) PMID:21267068
- Prxl2a: (TS23, RNA in situ) PMID:21267068
- Epb41l5: (TS23, RNA in situ) PMID:21267068
- Kif13a: (TS23, RNA in situ) PMID:21267068
- Thbd: (TS23, RNA in situ) PMID:21267068
- Gnl3: (TS23, RNA in situ) PMID:21267068
- Tgfbi: (TS23, RNA in situ) PMID:21267068
- Sh3rf3: (TS23, RNA in situ) PMID:21267068
- Hspb3: (TS23, RNA in situ) PMID:21267068
- Wdr36: (TS23, RNA in situ) PMID:21267068
- Vwce: (TS23, RNA in situ) PMID:21267068
- Lonp1: (TS23, RNA in situ) PMID:21267068
- Nup43 (nucleoporin 43): (TS23, RNA in situ) PMID:21267068
- Eppk1 (epiplakin 1): (TS23, RNA in situ) PMID:21267068
- Crct1: (TS23, RNA in situ) PMID:21267068
- Foxa2: (TS21, immunohistochemistry) PMID:9731531; (TS17, immunohistochemistry) PMID:9731531; 1 more
- Lmod3: (TS23, RNA in situ) PMID:21267068
- Frmd5: (TS23, RNA in situ) PMID:21267068
- Aldh1a1: (TS22, RNA in situ) PMID:12834868
- Scgb1a1: (TS28, RT-PCR) PMID:30768367
- Sftpd: (TS26, RT-PCR) PMID:28746823
- Adamts18: (TS23, RNA in situ) PMID:21267068
- Fam199x (family with sequence similarity 199, X-linked): (TS23, RNA in situ) PMID:21267068
- Dach1: (TS23, RNA in situ) PMID:21267068
- Lsr: (TS23, RNA in situ) PMID:21267068
- Ripk4: (TS23, RNA in situ) PMID:21267068
- Nmral1 (NmrA-like family domain containing 1): (TS23, RNA in situ) PMID:21267068
- Spa17: (TS23, RNA in situ) PMID:21267068
- Rassf9: (TS23, RNA in situ) PMID:21267068
- Tfrc: (TS23, RNA in situ) PMID:21267068
- Ska3: (TS23, RNA in situ) PMID:21267068
- Psma3: (TS23, RNA in situ) PMID:21267068
- Slc25a13: (TS23, RNA in situ) PMID:21267068
- Fmod: (TS23, RNA in situ) PMID:21267068
- Scg3: (TS23, RNA in situ) PMID:21267068
- Ltbp3: (TS23, RNA in situ) PMID:21267068
- Epcam: (TS23, RNA in situ) PMID:21267068
- Scrg1: (TS23, RNA in situ) PMID:21267068
- Scgb3a1: (TS28, RT-PCR) PMID:30768367
- Cdca7l: (TS23, RNA in situ) PMID:21267068
- Parm1: (TS23, RNA in situ) PMID:21267068
- Phlda1: (TS23, RNA in situ) PMID:21267068
- Prmt1: (TS23, RNA in situ) PMID:21267068
- Slc35b4: (TS23, RNA in situ) PMID:21267068
- Zfp87: (TS23, RNA in situ) PMID:21267068
- Arhgap8: (TS23, RNA in situ) PMID:21267068
- Casp4: (TS23, RNA in situ) PMID:21267068
- Fras1: (TS23, RNA in situ) PMID:21267068
- Epb41l1: (TS23, RNA in situ) PMID:21267068
- Adamtsl2: (TS23, RNA in situ) PMID:21267068
- Ano1: (TS23, RNA in situ) PMID:21267068
- Erbb3: (TS23, RNA in situ) PMID:21267068
- Atp8a1: (TS23, RNA in situ) PMID:21267068
- Acvr2b (activin receptor IIB): (TS23, RNA in situ) PMID:21267068
- Bcl2a1a: (TS23, RNA in situ) PMID:21267068
- Sftpb (surfactant associated protein B): (TS26, RT-PCR) PMID:28746823
- Cd55b: (TS23, RNA in situ) PMID:21267068
- Ldhb: (TS23, RNA in situ) PMID:21267068
- Tes: (TS23, RNA in situ) PMID:21267068
- Sgk1: (TS23, RNA in situ) PMID:21267068
- Rbbp6: (TS23, RNA in situ) PMID:21267068
- Tex2: (TS23, RNA in situ) PMID:21267068
- Icam1: (TS23, RNA in situ) PMID:21267068
- Armc10: (TS23, RNA in situ) PMID:21267068
- Cyp2b19: (TS23, RNA in situ) PMID:21267068
- Myh14 (myosin, heavy polypeptide 14): (TS23, RNA in situ) PMID:21267068
- Nuak2: (TS23, RNA in situ) PMID:21267068
- Large2: (TS23, RNA in situ) PMID:21267068
- Itgb1bp1: (TS23, RNA in situ) PMID:21267068
- Slc66a2: (TS23, RNA in situ) PMID:21267068
- Hs6st1: (TS23, RNA in situ) PMID:21267068
- Rab27b: (TS23, RNA in situ) PMID:21267068
- Gfy: (TS23, RNA in situ) PMID:21267068
- Hmga1b: (TS23, RNA in situ) PMID:21267068
- Rbm18: (TS23, RNA in situ) PMID:21267068
- Slc25a31: (TS23, RNA in situ) PMID:21267068
- Pno1: (TS23, RNA in situ) PMID:21267068
- Phyh: (TS23, RNA in situ) PMID:21267068
- Rtl6: (TS23, RNA in situ) PMID:21267068
- Gpatch3: (TS23, RNA in situ) PMID:21267068
- Sgsm3: (TS23, RNA in situ) PMID:21267068
- Immt: (TS23, RNA in situ) PMID:21267068
- Prkaa2: (TS23, RNA in situ) PMID:21267068
- Cldn10: (TS23, RNA in situ) PMID:21267068
- Adgrg1: (TS23, RNA in situ) PMID:21267068
- Homer2: (TS23, RNA in situ) PMID:21267068
- Creld2: (TS23, RNA in situ) PMID:21267068
- Sftpc: (TS23, RNA in situ) PMID:21267068; (TS27, immunohistochemistry) PMID:28746823; 1 more
- Pawr: (TS23, RNA in situ) PMID:21267068
- Pth1r: (TS23, RNA in situ) PMID:21267068
- Bmp4: (TS23, RNA in situ) PMID:21267068
- Serpinb6b: (TS23, RNA in situ) PMID:21267068
- Pgcka1: (TS23, RNA in situ) PMID:21267068
- Macf1: (TS23, RNA in situ) PMID:21267068
- Cobl: (TS23, RNA in situ) PMID:21267068
- H2-T10: (TS23, RNA in situ) PMID:21267068
- Dpy30: (TS23, RNA in situ) PMID:21267068
- Mtcl1: (TS23, RNA in situ) PMID:21267068
- Zmiz2: (TS23, RNA in situ) PMID:21267068
- Cartpt: (TS23, RNA in situ) PMID:21267068
- 3110099E03Rik: (TS23, RNA in situ) PMID:21267068
- Ndnf: (TS23, RNA in situ) PMID:21267068
- Avpi1: (TS23, RNA in situ) PMID:21267068
- Cxadr: (TS23, RNA in situ) PMID:21267068
- Bcl2a1d: (TS23, RNA in situ) PMID:21267068
- Ska2: (TS23, RNA in situ) PMID:21267068
- Magec2: (TS23, RNA in situ) PMID:21267068
- Rps6ka6: (TS23, RNA in situ) PMID:21267068
- Tns4: (TS23, RNA in situ) PMID:21267068
- Anxa1: (TS23, RNA in situ) PMID:21267068
- 6720475J19Rik: (TS23, RNA in situ) PMID:21267068
- Slc16a1: (TS23, RNA in situ) PMID:21267068
- Emp2: (TS23, RNA in situ) PMID:21267068
- Notch1: (TS23, RNA in situ) PMID:21267068
- Acot1: (TS23, RNA in situ) PMID:21267068
- Acat3: (TS23, RNA in situ) PMID:21267068
- Amd1: (TS23, RNA in situ) PMID:21267068
- Ism1: (TS23, RNA in situ) PMID:21267068
- Mgst1: (TS23, RNA in situ) PMID:21267068
- Gripap1: (TS23, RNA in situ) PMID:21267068
- Ide: (TS23, RNA in situ) PMID:21267068
- Pitx2: (TS15, RNA in situ) PMID:9708732
- Npc2: (TS23, RNA in situ) PMID:21267068
- Calb1: (TS23, RNA in situ) PMID:21267068
- Stk10: (TS23, RNA in situ) PMID:21267068
- Zfp664: (TS23, RNA in situ) PMID:21267068
- Ndufaf4: (TS23, RNA in situ) PMID:21267068
- Hdac6: (TS23, RNA in situ) PMID:21267068
- Nnt: (TS23, RNA in situ) PMID:21267068
- Irx1: (TS26, RT-PCR) PMID:28746823; (TS27, western) PMID:28746823; 1 more
- Mrps31: (TS23, RNA in situ) PMID:21267068
- Mbp (myelin basic protein): (TS23, RNA in situ) PMID:21267068
- Trim2: (TS23, RNA in situ) PMID:21267068
- Gsta4: (TS23, RNA in situ) PMID:21267068
- Mal2: (TS23, RNA in situ) PMID:21267068
- Gclc: (TS23, RNA in situ) PMID:21267068
- Tbx3 (T-box 3): (TS23, RNA in situ) PMID:21267068
- Entpd3: (TS23, RNA in situ) PMID:21267068
- Rhox5: (TS23, RNA in situ) PMID:21267068
- Reg1: (TS23, RNA in situ) PMID:21267068
- Tspan13: (TS23, RNA in situ) PMID:21267068
- Selenbp1: (TS23, RNA in situ) PMID:21267068
- H2-T22 (histocompatibility 2, T region locus 22): (TS23, RNA in situ) PMID:21267068
- Atp6v1b1: (TS23, RNA in situ) PMID:21267068
- Mphosph10 (M-phase phosphoprotein 10 (U3 small nucleolar ribonucleoprotein)): (TS23, RNA in situ) PMID:21267068
- Nckap5: (TS23, RNA in situ) PMID:21267068
- Esrp2: (TS23, RNA in situ) PMID:21267068
- Chrnb1: (TS23, RNA in situ) PMID:21267068
- Il13ra1: (TS23, RNA in situ) PMID:21267068
- Txk: (TS23, RNA in situ) PMID:21267068
- Muc1: (TS23, RNA in situ) PMID:21267068
- Herc3: (TS23, RNA in situ) PMID:21267068
- Colec12: (TS23, RNA in situ) PMID:21267068
- Grb7 (growth factor receptor bound protein 7): (TS23, RNA in situ) PMID:21267068
- Dsg2: (TS23, RNA in situ) PMID:21267068
- Grhl2: (TS23, RNA in situ) PMID:21267068
- Arhgap44: (TS23, RNA in situ) PMID:21267068
- Sftpa1: (TS26, RT-PCR) PMID:28746823
- Gyg1: (TS23, RNA in situ) PMID:21267068
- Firre: (TS23, RNA in situ) PMID:21267068
- Myl9: (TS23, RNA in situ) PMID:21267068
- Nedd9: (TS23, RNA in situ) PMID:21267068
- Dctpp1: (TS23, RNA in situ) PMID:21267068
- Ppp2r2b: (TS23, RNA in situ) PMID:21267068
- Slc12a2: (TS23, RNA in situ) PMID:21267068
- Prdx6: (TS23, RNA in situ) PMID:21267068
- Prss8: (TS23, RNA in situ) PMID:21267068
- Usp21: (TS23, RNA in situ) PMID:21267068
- Amd2: (TS23, RNA in situ) PMID:21267068
- Rida: (TS23, RNA in situ) PMID:21267068
- F3: (TS23, RNA in situ) PMID:21267068
- Selenbp2: (TS23, RNA in situ) PMID:21267068
- Tjp1: (TS23, RNA in situ) PMID:21267068
- Lgi3: (TS23, RNA in situ) PMID:21267068
- Pnpla3: (TS23, RNA in situ) PMID:21267068
- Rnf43: (TS23, RNA in situ) PMID:21267068
- Rit2 (Ras-like without CAAX 2): (TS23, RNA in situ) PMID:21267068
- Cped1: (TS23, RNA in situ) PMID:21267068
- Cspp1: (TS23, RNA in situ) PMID:21267068
- Bex2: (TS23, RNA in situ) PMID:21267068
- Wdr31: (TS23, RNA in situ) PMID:21267068
- Cyp26a1: (TS24, RNA in situ) PMID:10862743
- Nutf2 (nuclear transport factor 2): (TS23, RNA in situ) PMID:21267068
- Plekha1: (TS23, RNA in situ) PMID:21267068
- Scnn1g: (TS23, RNA in situ) PMID:21267068
- Rps27l: (TS23, RNA in situ) PMID:21267068
- Ak9 (adenylate kinase 9): (TS23, RNA in situ) PMID:21267068
- Uqcrh: (TS23, RNA in situ) PMID:21267068
- Cdcp1: (TS23, RNA in situ) PMID:21267068
- Itga4: (TS23, RNA in situ) PMID:21267068
- Acadl: (TS23, RNA in situ) PMID:21267068
- Aldh1a2: (TS20, RNA in situ) PMID:10862743; (TS22, RNA in situ) PMID:10862743
- Akirin1: (TS23, RNA in situ) PMID:21267068
- Eva1a: (TS23, RNA in situ) PMID:21267068
- Sms: (TS23, RNA in situ) PMID:21267068
- Slco4c1: (TS23, RNA in situ) PMID:21267068
- Kifc3: (TS23, RNA in situ) PMID:21267068
- Baiap2l1: (TS23, RNA in situ) PMID:21267068
- Rcc2: (TS23, RNA in situ) PMID:21267068
- Uqcrc1: (TS23, RNA in situ) PMID:21267068
- Exo1: (TS23, RNA in situ) PMID:21267068
- Hmcn2: (TS23, RNA in situ) PMID:21267068
- Taok1: (TS23, RNA in situ) PMID:21267068
- Tpo: (TS23, RNA in situ) PMID:21267068
- Sorl1 (sortilin-related receptor, LDLR class A repeats-containing): (TS23, RNA in situ) PMID:21267068
- Ube2e1: (TS23, RNA in situ) PMID:21267068
- Actl6a: (TS23, RNA in situ) PMID:21267068
- Dhx9: (TS23, RNA in situ) PMID:21267068
- Npr3: (TS23, RNA in situ) PMID:21267068
- Bcl2a1b: (TS23, RNA in situ) PMID:21267068
- Tnfrsf21 (tumor necrosis factor receptor superfamily, member 21): (TS23, RNA in situ) PMID:21267068
- H2-M3: (TS23, RNA in situ) PMID:21267068
- Aktip: (TS23, RNA in situ) PMID:21267068
- Wwp2: (TS23, RNA in situ) PMID:21267068
- Clic5: (TS23, RNA in situ) PMID:21267068
- Tecr: (TS23, RNA in situ) PMID:21267068
- Rab38: (TS23, RNA in situ) PMID:21267068
- Irak2: (TS23, RNA in situ) PMID:21267068
- Samhd1: (TS23, RNA in situ) PMID:21267068
- Cd48: (TS23, RNA in situ) PMID:21267068
- Mphosph6: (TS23, RNA in situ) PMID:21267068
- Slitrk6: (TS23, RNA in situ) PMID:21267068
- Nnat: (TS23, RNA in situ) PMID:21267068
- Zfp219: (TS23, RNA in situ) PMID:21267068
- Magi3: (TS23, RNA in situ) PMID:21267068
- Eif2b1: (TS23, RNA in situ) PMID:21267068
- Trank1: (TS23, RNA in situ) PMID:21267068
- Eogt: (TS23, RNA in situ) PMID:21267068
- Nat8f2: (TS23, RNA in situ) PMID:21267068
- Ctla2a: (TS23, RNA in situ) PMID:21267068
- Ppp1r3f: (TS23, RNA in situ) PMID:21267068
- Krt19: (TS23, RNA in situ) PMID:21267068
- Garem1: (TS23, RNA in situ) PMID:21267068
- Snx22: (TS23, RNA in situ) PMID:21267068
- Ctnna2: (TS23, RNA in situ) PMID:21267068
- Ppat: (TS23, RNA in situ) PMID:21267068
- Asf1a: (TS23, RNA in situ) PMID:21267068
- Thbs1: (TS23, RNA in situ) PMID:21267068
- Ces1d: (TS23, RNA in situ) PMID:21267068
- Fhdc1: (TS23, RNA in situ) PMID:21267068
- Zfp599: (TS23, RNA in situ) PMID:21267068
- Spint2: (TS23, RNA in situ) PMID:21267068
- Mthfd1: (TS23, RNA in situ) PMID:21267068
- Efna1: (TS23, RNA in situ) PMID:21267068
- Ppm1l: (TS23, RNA in situ) PMID:21267068
- Dpp4: (TS23, RNA in situ) PMID:21267068
- Prkci: (TS23, RNA in situ) PMID:21267068
- Pdgfc: (TS23, RNA in situ) PMID:21267068
- Abr: (TS23, RNA in situ) PMID:21267068
- Cd96 (CD96 antigen): (TS23, RNA in situ) PMID:21267068
- Art1: (TS23, RNA in situ) PMID:21267068
- Pdgfa: (TS23, RNA in situ) PMID:21267068
- Scgb3a2: (TS28, RT-PCR) PMID:30768367
- Psd (pleckstrin and Sec7 domain containing): (TS23, RNA in situ) PMID:21267068
- Ier3ip1: (TS23, RNA in situ) PMID:21267068
- Gde1: (TS23, RNA in situ) PMID:21267068
- Wdtc1: (TS23, RNA in situ) PMID:21267068
- Cdh16: (TS23, RNA in situ) PMID:21267068
- Timcc: (TS23, RNA in situ) PMID:21267068
- Tmem184a: (TS23, RNA in situ) PMID:21267068
- Fgfrl1: (TS23, RNA in situ) PMID:21267068
- Gfra1: (TS23, RNA in situ) PMID:21267068
- Stxbp2: (TS23, RNA in situ) PMID:21267068

Further genes annotated to more specific terms (88):
- Mnx1 (motor neuron and pancreas homeobox 1)
- Ets1 (Ets proto-oncogene 1, transcription factor)
- Hif3a (hypoxia inducible factor 3, alpha subunit)
- Myc (Myc proto-oncogene, bHLH transcription factor)
- Kat2b (K(lysine) acetyltransferase 2B)
- Tcf21 (transcription factor 21)
- Zfp746 (zinc finger protein 746)
- Mmrn1 (multimerin 1)
- Clock (clock circadian regulator)
- Nkx2-1 (NK2 homeobox 1)
- Foxf2 (forkhead box F2)
- Nab1 (Ngfi-A binding protein 1)
- Lmo1 (LIM domain only 1)
- Gli2 (GLI-Kruppel family member GLI2)
- Col18a1 (collagen, type XVIII, alpha 1)
- Ugt2b34 (UDP glucuronosyltransferase 2 family, polypeptide B34)
- Elk3 (ETS transcription factor ELK3)
- Irx2 (Iroquois homeobox 2)
- Tcea1 (transcription elongation factor A (SII) 1)
- Mycn (Mycn proto-oncogene, bHLH transcription factor)
- Meis1 (Meis homeobox 1)
- Sox2 (SRY (sex determining region Y)-box 2)
- Foxm1 (forkhead box M1)
- Tcea2 (transcription elongation factor A (SII), 2)
- Pdlim7 (PDZ and LIM domain 7)
- Mir154 (microRNA 154)
- Foxa1 (forkhead box A1)
- Hnf1b (HNF1 homeobox B)
- Dll1 (delta like canonical Notch ligand 1)
- E2f1 (E2F transcription factor 1)
- Pou2f1 (POU domain, class 2, transcription factor 1)
- Pecam1 (platelet/endothelial cell adhesion molecule 1)
- Tgfb1i1 (transforming growth factor beta 1 induced transcript 1)
- Smarca5 (SNF2 related chromatin remodeling ATPase 5)
- Spry2 (sprouty RTK signaling antagonist 2)
- Acta2 (actin alpha 2, smooth muscle, aorta)
- Zfhx3 (zinc finger homeobox 3)
- Hhex (hematopoietically expressed homeobox)
- Creb3l1 (cAMP responsive element binding protein 3-like 1)
- Adamts15 (ADAM metallopeptidase with thrombospondin type 1 motif 15)
- Cxcr4 (C-X-C motif chemokine receptor 4)
- Tfap2c (transcription factor AP-2, gamma)
- Shh (sonic hedgehog signaling molecule)
- Nr2f2 (nuclear receptor subfamily 2, group F, member 2)
- Baz1b (bromodomain adjacent to zinc finger domain, 1B)
- Foxd4 (forkhead box D4)
- Sox7 (SRY (sex determining region Y)-box 7)
- Snai1 (snail family zinc finger 1)
- Sox9 (SRY (sex determining region Y)-box 9)
- Akr1c6 (aldo-keto reductase family 1, member C6)
- Hif1a (hypoxia inducible factor 1, alpha subunit)
- Rarg (retinoic acid receptor, gamma)
- Ash2l (ASH2 like histone lysine methyltransferase complex subunit)
- Cldn6 (claudin 6)
- Trim37 (tripartite motif-containing 37)
- Irx3 (Iroquois related homeobox 3)
- Vwf (Von Willebrand factor)
- Nfib (nuclear factor I/B)
- Cdh1 (cadherin 1)
- Frat1 (frequently rearranged in advanced T cell lymphomas)
- Acsm1 (acyl-CoA synthetase medium-chain family member 1)
- Fgf10 (fibroblast growth factor 10)
- Id3 (inhibitor of DNA binding 3)
- Adam12 (ADAM metallopeptidase domain 12)
- Sox18 (SRY (sex determining region Y)-box 18)
- Efnb1 (ephrin B1)
- Pou3f1 (POU domain, class 3, transcription factor 1)
- Hoxb8 (homeobox B8)
- Dag1 (dystroglycan 1)
- Brd7 (bromodomain containing 7)
- Lhx6 (LIM homeobox protein 6)
- Nr2f1 (nuclear receptor subfamily 2, group F, member 1)
- Tmem132a (transmembrane protein 132A)
- Sfi1 (Sfi1 homolog, spindle assembly associated (yeast))
- Foxf1 (forkhead box F1)
- Kdr (kinase insert domain protein receptor)
- Lef1 (lymphoid enhancer binding factor 1)
- Irf6 (interferon regulatory factor 6)
- Elf5 (E74-like factor 5)
- Tnfrsf11b (tumor necrosis factor receptor superfamily, member 11b (osteoprotegerin))
- Nkx2-9 (NK2 homeobox 9)
- Nkx1-2 (NK1 homeobox 2)
- Foxh1 (forkhead box H1)
- Etv5 (ets variant 5)
- Heyl (hairy/enhancer-of-split related with YRPW motif-like)
- Ets2 (Ets proto-oncogene 2, transcription factor)
- Kit (Kit proto-oncogene receptor tyrosine kinase)
- Id2 (inhibitor of DNA binding 2)
